# aminophospholipid translocation (GO:0140331)

Organism: Mus musculus
Source: miEAA, GO Annotations indirect mature

microRNAs (3):
- mmu-miR-7b-5p
- mmu-miR-9-5p
- mmu-miR-19b-3p
